# Brenner tumor of the vagina

Organism: Homo sapiens
Source: Enrichr library Rare Diseases AutoRIF Gene Lists
Set type: genes associated with a disease
Resource: https://amp.pharm.mssm.edu/geneshot/

Genes (10):
MKI67, VEGFA, CKAP4, PAX2, GATA3, TF, SALL4, PAX8, TFPI, NKX3-1
